Abscess of peritoneum
Homo sapiens, DisGeNET, all sources

UMLS: C0267756
Class: Disease or Syndrome

Score 0.1 to 0.3 (9):
BRCA1, BRCA2, CDKN2A, KRAS, SMAD4, TP53, PALLD, TTC7A, PALB2
